# Trazodone

Organism: Homo sapiens
Source: Harmonizome dataset CTD Gene-Chemical Interactions
Set type: chemical
Association: gene-chemical associations by manual literature curation
Measurement: association by literature curation

An N-arylpiperazine in which one nitrogen is substituted by a 3-chlorophenyl group, while the other is substituted by a 3-(3-oxo[1,2,4]triazolo[4,3-a]pyridin-2(3H)-yl)propyl group. (Chemical Entities of Biological Interest Ontology, CHEBI_9654)

Genes (9):
- CYP3A5 (cytochrome P450 family 3 subfamily A member 5)
- HTR2C (5-hydroxytryptamine receptor 2C)
- NOS2 (nitric oxide synthase 2)
- KCNH2 (potassium voltage-gated channel subfamily H member 2)
- CYP3A4 (cytochrome P450 family 3 subfamily A member 4)
- PTGS2 (prostaglandin-endoperoxide synthase 2)
- CAT (catalase)
- HTR1A (5-hydroxytryptamine receptor 1A)
- SLC22A2 (solute carrier family 22 member 2)

Link: http://ctdbase.org/detail.go?type=chem&acc=D014196
